Compound: PRN694
Species: Homo sapiens
Database: Probes & Drugs

Targets (7):
- BLK (BLK proto-oncogene, Src family tyrosine kinase): inhibitor; biochemical pActivity 6.9
- BTK (Bruton tyrosine kinase): inhibitor; biochemical pActivity 7.77
- JAK3 (Janus kinase 3): inhibitor; biochemical pActivity 7.52
- BMX (BMX non-receptor tyrosine kinase): inhibitor; biochemical pActivity 7.77
- TEC (tec protein tyrosine kinase): inhibitor; biochemical pActivity 8.48
- ITK (IL2 inducible T cell kinase): inhibitor; covalent; biochemical pActivity 9.52; cellular pActivity 6.8
- TXK (TXK tyrosine kinase): inhibitor; biochemical pActivity 8.85
